Organism: Homo sapiens
Source: Enrichr library DepMap CRISPR GeneDependency CellLines 2023
Set type: genes whose CRISPR knockout reduces the fitness of a cancer cell line
Resource: https://depmap.org/

Genes (216):
AAAS, ADRM1, AGAP2, ALG10B, ANAPC13, AQP7, ARHGAP9, ARHGEF5, ARMC5, ARPC2, ATP23, ATXN10, BAP1, BARD1, BRAP, BRCA1, BRCA2, BRD2, BTAF1, C18ORF21, C1D, C3orf38, CACNB3, CAMLG, CARM1,
CASC3, CCND3, CD2BP2, CDC25B, CDCA3, CDK5RAP3, CDK6, CEP131, CEP85, CFDP1, CHTF8, CIRSR, CKAP4, CMIP, CNN2, COIL, CSDE1, CSK, CTDNEP1, CWC25, DDX31, DPM2, DPM3, DRAP1, DUXA,
EAF1, EIF5B, EPC2, ERCC6L, FERMT2, FOXK1, GABARAP, GATAD2A, GET1, GLI1, GOLGA6D, GOLGA8R, GOLT1B, H3-3B, HAPSTR1, HEATR3, HSPA14, ICE2, IGLON5, INHBE, INTS13, INTS15, ITGA7, ITGAV, ITPKA,
JAZF1, KATNB1, KIAA1143, KIF15, KIF18B, KIF2C, KLF16, KNTC1, KRAS, LAGE3, LCE1B, LENG8, LMNA, LRRC37A2, LRRC37A3, LSM12, LSM14A, LST1, MBTD1, MCMBP, MDM2, MED10, MED19, MED7, MIX23,
MPHOSPH6, MT2A, MZT2A, NACA2, NDE1, NDUFA13, NFRKB, NIPBL, NME2, NRDC, NSMCE2, NSRP1, NUP35, NUP58, ODR4, OOEP, OR10P1, OR4C46, OR4K1, OR4N2, OR6C6, OR8A1, ORC3, PARN, PCNP,
PDCD5, PDCL, PDCL3, PFDN4, PHC1, PIK3R4, PKN2, PNISR, PNKP, POC1A, POLR1G, POM121, POTEH, PPM1G, PPP6R3, PRCC, PRDM10, PRKAR1A, PRPF39, PSTK, PTK2, PTTG1, RAB1A, RANBP3, RBIS,
REV3L, RPL41, RPP25L, RSPH9, RSRC2, SCG5, SGO2, SHOC2, SLC25A38, SNRNP48, SPATA31A7, SREK1, SRRM2, SSBP3, SUPT3H, SURF4, TACC3, TAF1D, TEDC1, TEDC2, TGFBR1, THAP5, THRAP3, TIPARP, TLN1,
TM9SF3, TPRKB, TRAPPC13, TRAPPC2L, TRIP13, TSC22D2, TSEN34, TSPYL5, TUBD1, TUBE1, UBA5, UBAP2L, UBE2S, UBE2V1, UBIAD1, UCHL5, UFC1, UFL1, UFM1, UNC50, UTP14A, UVRAG, VCL, WAC, WAPL,
WBP4, WDR26, WDR62, WHAMM, WWTR1, XRCC2, XYLT2, YAP1, YEATS2, ZBTB7A, ZNF143, ZNF217, ZNF273, ZNF593, ZNF91, ZRANB2

Gene set: ANGM-CSS
